microfibril assembly
Bos taurus, Gene Ontology annotations

The aggregation, arrangement and bonding together of microfibril.

Identifier: GO:0160054
Parent terms: is a cellular component assembly; is a supramolecular fiber organization
Aspect: biological process
Evidence codes: IEA electronic annotation

Genes annotated directly (1):
- THSD4 (thrombospondin type 1 domain containing 4): involved in, IEA
